Organism: Homo sapiens
Source: ChEA3 tissue library, ovary
Content: genes co-expressed with the factor in samples of this tissue

Co-expressed genes (300):
MRPL36, OSER1, RTCB, TMEM179B, TOMM5, TMEM208, SLC25A5P1, GAPDHP25, NDUFA6, PMAIP1, COA3, ZNF165, OCIAD2, LAMTOR2, NPM1P34, DAD1, UQCR10, EFNA1, SLC25A5P2, TMEM258, RBX1, BCL10, DGUOK, DEDD, SLC25A5P4,
RPL3P11, TMEM216, PSMB2, PSMB5, TMEM265, NAA20, HSPE1-MOB4, KCNK1, COX14, DUSP14, RP11-544M22.13, MRPL20, TPI1, IL1RN, RP11-1035H13.3, CNOT9, NDUFC2-KCTD14, COQ10B, RP11-229M1.2, PSENEN, RND3, MEA1, COX7A2, ANAPC11, PLAUR,
DPAGT1, SKP1, RPP21, TIMM17A, LSM6, RP11-64K7.1, USP2, MRPL22, POLR2G, CIAO2B, HMGN2P4, IQCK, NBDY, ROMO1, SMIM22, RPL7P51, CYSTM1, SELENOK, ALDOA, ATP6V1G1, MICOS10, ATP5PF, HIKESHI, S100A11, SDHAF2,
SPCS2P4, CFAP96, ELOB, PSMA6, AC139143.2, GPN1, PELO, RPL7P33, CIAPIN1, RAMAC, NOP10, RP11-762I7.5, RP11-333A23.1, CTA-242H14.1, OSCP1, NPM1P36, RP11-378G13.2, COX16, RBM8A, RP11-500M8.7, PSME2, IL17C, TSTD1, MAPK1IP1L, SCNM1,
RAP2B, UBE2L3, RP11-288E14.2, NOP16, RPL15P1, DNAJA1, ZFAND2A, GSTP1, RPL21P12, EEF1A1P8, SNRPEP2, NGDN, RPL7P61, MYL12BP3, NR2C2AP, ATP6V1F, S100A5, RP11-289K10.1, PSME2P2, AGTRAP, GABARAPL2, SNU13, NEDD8, PRPF38A, NPM1P18,
POLR1C, SAT1, RPL35P4, NDUFB2, ELOBP1, BCAP31, S100A6, SPCS2, DERL2, PSMB6, PDCL3, PTS, CXCL3, RPL5P35, CAMTA1, TIMM8B, COX17, SEC13, RP3-455J7.3, CXCL8, GAPDHP63, DAMA-236L13.20, RPL5P15, H3-3B, ALDOAP2,
RP11-49K24.6, ACTBP9, BROX, RPP40, RPL3P2, AC093107.7, MUL1, ACTBP2, RP11-159H3.1, ARLN, RUBCN, MRPL39, RP11-190C22.1, BRIX1, BLVRA, CXCL1, TMEM14A, CKLF, NKX3-1, ZSCAN12P1, ABT1, PAK1IP1, COX6A1, GNG5, ECH1,
SNAPIN, GAPDHP66, C10orf95, RP11-201K10.3, RBM4, RPL3P3, RP11-115A15.2, DPY30, MED27, SUMO1, MTPAP, RPL7P27, PDRG1, TRMT112, DUSP10, CMC4, PAFAH1B2, RNF181, CHCHD5, SH3BGRL3, C2orf76, COMMD3, OSTC, OST4, NDUFA12,
MRPL14, SERF2, RP11-134K1.2, LDHAP4, SELENOS, CCL20, HMGCL, CTSV, WTAP, FBXO6, H3-5, DYNLT1, COPS6, TMEM242, CLDND1, NDUFB6, BIRC3, AP000797.1, RP11-465B22.3, NUTF2, NHEJ1, NUDT19, SARNP, PARK7, RPL39P5,
C11orf98, S100A3, NPM1P4, AK6, APEX2, PDZD11, SRP14, MT1X, PSMB1, RP11-73B8.1, ATP5ME, WDR83OS, GRPEL1, HIGD1A, CTTN, ERG28, GAPDHP64, RP1-72A23.3, UTP11, SLC25A5, S100A11P1, FIBP, ACTBP1, DDX47, POMP,
MPZL3, RP4-781L3.1, EEF1E1, EXOSC5, EIF3I, CUTA, TPI1P4, GTF2A2, EEF1A1P38, FKBP2, RP11-255I10.1, ACTG1P19, RP11-159J3.1, MRPL49, GAPDHP73, RP11-221H10.2, PMS2P1, RPL7P6, C19orf53, RP11-815N9.2, AC007383.6, UQCRQ, RP11-33A14.3, EMC3, LMAN2L,
SEC22B, LAPTM4A, TMEM35B, GEMIN7, PEF1, CD63, CCDC167, BIK, MT1F, ARF4, TMEM11, ATP5PO, CHMP5, CTD-2063L20.1, PSME1, CDC42, SNW1, ING3, FMC1, SEC23B, RPL7P13, MDP1, ZNRD2, AC093166.1, SPCS2P1

Transcription factor: CREB3 (cAMP responsive element binding protein 3)
